# SMAD5

Organism: Homo sapiens
Source: Harmonizome dataset Pathway Commons Protein-Protein Interactions
Set type: interacting protein
Association: protein-protein associations from low-throughput or high-throughput protein-protein interaction data
Measurement: association by data aggregation

SMAD family member 5. The protein encoded by this gene is involved in the transforming growth factor beta signaling pathway that results in an inhibition of the proliferation of hematopoietic progenitor cells. The encoded protein is activated by bone morphogenetic proteins type 1 receptor kinase, and may be involved in cancer. Alternative splicing results in multiple transcript variants. [provided by RefSeq, Feb 2014] (NCBI Entrez Gene Database, 4090)

Genes (93):
- ACVR1 (activin A receptor type 1)
- ACVR2A (activin A receptor type 2A)
- ACVR2B (activin A receptor type 2B)
- ACVRL1 (activin A receptor like type 1)
- AMH (anti-Mullerian hormone)
- AMHR2 (anti-Mullerian hormone receptor type 2)
- ANKRD13A (ankyrin repeat domain 13A)
- BCAT1 (branched chain amino acid transaminase 1)
- BMP2 (bone morphogenetic protein 2)
- BMP4 (bone morphogenetic protein 4)
- BMP6 (bone morphogenetic protein 6)
- BMP7 (bone morphogenetic protein 7)
- BMPR1A (bone morphogenetic protein receptor type 1A)
- BMPR1B (bone morphogenetic protein receptor type 1B)
- BMPR2 (bone morphogenetic protein receptor type 2)
- CAV1 (caveolin 1)
- CDK8 (cyclin dependent kinase 8)
- CHMP3 (charged multivesicular body protein 3)
- COPS5 (COP9 signalosome subunit 5)
- CSNK2B (casein kinase 2 beta)
- CXXC5 (CXXC finger protein 5)
- DDX5 (DEAD-box helicase 5)
- DROSHA (drosha ribonuclease III)
- ELAVL1 (ELAV like RNA binding protein 1)
- ENG (endoglin)
- EP300 (EP300 lysine acetyltransferase)
- EPN1 (epsin 1)
- FLNA (filamin A)
- GDF2 (growth differentiation factor 2)
- GDF6 (growth differentiation factor 6)
- HBG2 (hemoglobin subunit gamma 2)
- HDAC1 (histone deacetylase 1)
- HECW2 (HECT, C2 and WW domain containing E3 ubiquitin protein ligase 2)
- HGS (hepatocyte growth factor-regulated tyrosine kinase substrate)
- HJV (hemojuvelin BMP co-receptor)
- HMGA2 (high mobility group AT-hook 2)
- HOXA13 (homeobox A13)
- HOXD13 (homeobox D13)
- KAT2A (lysine acetyltransferase 2A)
- MBD1 (methyl-CpG binding domain protein 1)
- MEN1 (menin 1)
- MTMR10 (myotubularin related protein 10)
- NAA20 (N-alpha-acetyltransferase 20, NatB catalytic subunit)
- NEDD4 (NEDD4 E3 ubiquitin protein ligase)
- PAX6 (paired box 6)
- PLEKHO1 (pleckstrin homology domain containing O1)
- PNKP (polynucleotide kinase 3'-phosphatase)
- PPIL4 (peptidylprolyl isomerase like 4)
- PPM1A (protein phosphatase, Mg2+/Mn2+ dependent 1A)
- PPP1CA (protein phosphatase 1 catalytic subunit alpha)
- PSMD11 (proteasome 26S subunit, non-ATPase 11)
- PTPN12 (protein tyrosine phosphatase non-receptor type 12)
- RBM4 (RNA binding motif protein 4)
- RGMA (repulsive guidance molecule BMP co-receptor a)
- RGMB (repulsive guidance molecule BMP co-receptor b)
- RUNX1 (RUNX family transcription factor 1)
- RUNX2 (RUNX family transcription factor 2)
- RUNX3 (RUNX family transcription factor 3)
- RYR2 (ryanodine receptor 2)
- SF3B1 (splicing factor 3b subunit 1)
- SF3B3 (splicing factor 3b subunit 3)
- SFPQ (splicing factor proline and glutamine rich)
- SKI (SKI proto-oncogene)
- SMAD1 (SMAD family member 1)
- SMAD2 (SMAD family member 2)
- SMAD3 (SMAD family member 3)
- SMAD4 (SMAD family member 4)
- SMAD6 (SMAD family member 6)
- SMURF1 (SMAD specific E3 ubiquitin protein ligase 1)
- SMURF2 (SMAD specific E3 ubiquitin protein ligase 2)
- SNRNP70 (small nuclear ribonucleoprotein U1 subunit 70)
- SNRPA (small nuclear ribonucleoprotein polypeptide A)
- SOX5 (SRY-box transcription factor 5)
- SOX7 (SRY-box transcription factor 7)
- STUB1 (STIP1 homology and U-box containing protein 1)
- SUMO1 (small ubiquitin like modifier 1)
- SUV39H1 (SUV39H1 histone lysine methyltransferase)
- SUV39H2 (SUV39H2 histone lysine methyltransferase)
- TGFB1 (transforming growth factor beta 1)
- TGFB3 (transforming growth factor beta 3)
- TGFBR1 (transforming growth factor beta receptor 1)
- TGFBR2 (transforming growth factor beta receptor 2)
- TOB1 (transducer of ERBB2, 1)
- U2AF2 (U2 small nuclear RNA auxiliary factor 2)
- UBA1 (ubiquitin like modifier activating enzyme 1)
- UBC (ubiquitin C)
- UBE2D1 (ubiquitin conjugating enzyme E2 D1)
- UBE2D3 (ubiquitin conjugating enzyme E2 D3)
- WWP1 (WW domain containing E3 ubiquitin protein ligase 1)
- YAP1 (Yes1 associated transcriptional regulator)
- ZEB2 (zinc finger E-box binding homeobox 2)
- ZNF251 (zinc finger protein 251)
- ZNF8 (zinc finger protein 8)

Link: http://www.ncbi.nlm.nih.gov/gene/4090
